TOM1L1
Homo sapiens, miEAA, NPInter mature

microRNAs (62):
hsa-miR-106a-3p hsa-miR-1185-5p hsa-miR-1227-3p hsa-miR-1228-3p hsa-miR-125a-3p hsa-miR-125b-2-3p hsa-miR-1271-5p hsa-miR-1276 hsa-miR-1303 hsa-miR-132-3p hsa-miR-1321 hsa-miR-134-5p hsa-miR-135a-5p hsa-miR-135b-3p hsa-miR-138-2-3p hsa-miR-143-3p hsa-miR-146b-3p hsa-miR-153-3p hsa-miR-17-3p hsa-miR-1914-3p hsa-miR-194-5p hsa-miR-196a-3p hsa-miR-196b-3p hsa-miR-197-3p hsa-miR-202-3p
hsa-miR-20a-3p hsa-miR-20b-3p hsa-miR-212-3p hsa-miR-221-3p hsa-miR-222-3p hsa-miR-223-3p hsa-miR-26b-3p hsa-miR-28-3p hsa-miR-298 hsa-miR-3160-3p hsa-miR-320a-3p hsa-miR-320b hsa-miR-320c hsa-miR-320d hsa-miR-329-3p hsa-miR-331-3p hsa-miR-362-3p hsa-miR-377-3p hsa-miR-379-3p hsa-miR-411-3p hsa-miR-4275 hsa-miR-4314 hsa-miR-4315 hsa-miR-4328 hsa-miR-455-3p
hsa-miR-548q hsa-miR-571 hsa-miR-588 hsa-miR-614 hsa-miR-617 hsa-miR-664a-3p hsa-miR-671-3p hsa-miR-708-3p hsa-miR-892a hsa-miR-921 hsa-miR-934 hsa-miR-96-3p
